Organism: Homo sapiens
Source: Harmonizome dataset GeneRIF Biological Term Annotations
Set type: biological term
Association: gene-biological term associations from literature-supported statements describing functions of genes
Measurement: association by literature curation

Genes (7):
CD40LG, LEP, CYP3A4, DRD2, SLC6A3, CD40, PRL

Gene list: bromocriptine
An indole alkaloid that has formula C32H40BrN5O5. (Chemical Entities of Biological Interest Ontology, CHEBI_3181)
